Organism: Canis lupus familiaris
Source: Gene Ontology annotations
Aspect: molecular function
Further genes annotated only to more specific terms: 600
Evidence codes: IBA biological aspect of ancestor; IEA electronic annotation

Genes annotated directly (2):
- C11orf54: enables, IBA; IEA
- IAH1 (isoamyl acetate hydrolyzing esterase 1 (putative)): enables, IEA; IBA

Genes annotated directly: enables, IEA (28):
A0A8I3MAN9 AOAH ASPA DBR1 ENDOV ERCC5 ESD EXO1 FAN1 FEN1 LIPA LIPF LIPK LIPM LIPN LOC111094789 LYPLA2 LYPLAL1 NOCT NOTUM NT5E PGAP1 PGAP3 PLB1 PTER
TATDN1 TATDN2 TATDN3

GO term: hydrolase activity, acting on ester bonds
Catalysis of the hydrolysis of any ester bond.
Identifier: GO:0016788
Synonyms: esterase activity
Parent terms: is a hydrolase activity
Child terms with annotated genes: single-stranded DNA endonuclease activity (11); ribonuclease MRP activity (2); exonuclease activity (72); sulfuric ester hydrolase activity (16); lipase activity (108); thiolester hydrolase activity (38); DNA endonuclease activity, producing 5'-phosphomonoesters (13); DNA endonuclease activity, producing 3'-phosphomonoesters (9); RNA endonuclease activity producing 5'-phosphomonoesters, hydrolytic mechanism (28); double-stranded RNA-specific ribonuclease activity (3); deoxyribonuclease (pyrimidine dimer) activity (1); phosphoric ester hydrolase activity (330); flap endonuclease activity (8); carboxylic ester hydrolase activity (129); double-stranded DNA endonuclease activity (1)
